ZNF383 (zinc finger protein 383)
Homo sapiens, ChEA3 tissue library, innate immunity

Content: genes co-expressed with the factor in samples of this tissue

Co-expressed genes (300):
FAM221A, CA5A, NANOG, RP11-307A17.2, PLPP2, TRIM72, TRIM73, RASEF, NOS1, PKD1L2, SPINK9, SLC27A5, GCNT3, GABPB2, PDE4C, TSPAN10, SLC35E3, ZNF556, FBXL18, GTF2IRD2, ZNF829, ZNF850, C2orf81, FAM228B, ZNF891,
C15orf40, OPRD1, KLRD1, MRPS17P1, KIR3DX1, DAND5, RASSF6, C4orf36, CYP3A5, HYKK, TCF23, RP11-111M22.2, ZNF396, KIF6, ADGRD2, ZNF490, ALG14, ZNF665, CFAP221, GPLD1, NPFFR1, HINFP, EFCAB11, SCLY, SPIRE2,
SLC28A2, TSSC2, MCF2L2, ZBTB8B, RPS6KA5, C6orf132, USHBP1, CYP4F8, CYB5R5, TRAPPC2, RP11-583F2.1, CA5B, MTO1, ZNF426, ZNF774, MANSC1, SACK1F, METTL8, PGM5P2, MYCBPAP, DMAC2L, SEC14L6, OR7D2, SCRG1, LRRC74B,
TMEM116, XPNPEP3, FUT1, IZUMO2, HSD17B2, TYRO3, MMS22L, ZNF26, ZNF788P, MPLKIP, PCDHB1, CTD-2521M24.4, ELAPOR1, WDR31, CYP1A2, CATSPERG, HERC2P8, AC073333.1, C2CD3, CRX, WTIP, CHST6, INMT, SLC15A1, DENND2C,
SLC9A4, ZBTB8A, PGBD4, SLC25A16, LYRM7, GYG2P1, MYO15A, NKAP, ZNF440, AC008686.1, CFAP74, ZNF835, TOGARAM2, MGAT4C, HERC2P5, SAG, CFAP69, ADAMTSL3, GNRHR2, PDE11A, MYLK3, NEK5, CCNB3P1, CFAP97D1, ZNF7,
RP5-1000K24.2, LRRC2, PRSS27, CFAP92, CCDC122, FBXO48, GSTO2, RAD54L2, ZNF493, WFDC1, ZNF506, AP4S1, ADGRF1, GALR1, LRRC57, MEIOC, ZNF793, PPP1R13L, ZNF442, SPATA6L, POLN, AARD, LYPD5, GDPGP1, AC009060.1,
RHD, ARHGAP28, ZNF70, ACSL6, ZNF321P, PLIN5, CTD-2554C21.2, IYD, GUSBP3, YIPF4, RP11-586D19.1, ZNF716, POTEC, EFCAB12, POU2AF1, HNRNPA1P54, RP5-994D16.11, GPALPP1, LMOD3, ZNF674, ZNF527, PTGES3L, ANKS4B, CLDN4, AL023875.1,
CAPS, DEPDC4, RP11-153I24.5, RP11-749H20.3, PLA2R1, SLC1A6, TMEM212, CDKL5, CNKSR3, TSLIG3C, TFAP4, EFCAB5, C4BPB, SLC25A45, SFXN2, CCDC169, EYS, MARVELD2, ZNF585B, EML6, KCNJ6, GSDMB, ASB3, FOXL2NB, BNIP3P28,
RBM22P2, AL354828.2, TMEM105, ABRAXAS1, RP11-286N22.8, MORN3, FRMPD1, HTN1, GREB1, KCNV1, AC073065.3, BCL2L15, CFAP107, ACSBG1, DNAH2, CTC-543D15.1, MOGAT3, SYT12, TRAPPC3L, PTPN3, NUGGC, CTD-2026D20.3, TAF8, ASPA, RAD51D,
MIXL1, KCNG4, MTRFR, EFCAB6, MOBP, CHST12, EFCAB3, FGF13, ZNF765, ADAM32, KCNJ14, RPAP2, PTCHD1, KCNE4, ETFBKMT, ZC3H8, NOPCHAP1, WDPCP, RP11-515E23.1, C6orf141, ZNF483, RP11-124L9.2, SLC2A11, ATP1A4, GGT6,
FBXO15, KCNA7, CFAP54, RNFT2, ZNF791, PDZD7, ACKR2, PPIAL4G, RP11-270M14.1, ZNF8, XRCC2, SULT1B1, PROM2, USP8, RP11-154D6.2, FAM153B, IQANK1, YWHAQP5, TMPRSS4, UBE2Q2P1, C8orf34, ZBTB25, ABHD1, RP11-382D8.5, SIM2,
GEMIN6, GADL1, LETM2, FUT2, TMEM213, SLC35D4, LCLAT1, INO80C, ZNF843, AC004813.1, FRK, SPATA4, RIMS2, CACNA1D, UNC13C, ONECUT3, HSD17B13, MS4A2, CLEC3A, SHROOM4, RP11-15G8.1, KLB, ATP10B, APOBEC3D, CTRC
